Organism: Caenorhabditis elegans
Source: Alliance of Genome Resources disease annotations
Evidence codes: IEA electronic annotation

Associated genes (2):
- parg-1 (Poly(ADP-ribose) glycohydrolase 1;poly(ADP-ribose) glycohydrolase): implicated via orthology, IEA based on Parg (Dme)
- parg-2 (Poly(ADP-ribose) glycohydrolase 2): implicated via orthology, IEA based on Parg (Dme)

Disease: stress-induced childhood-onset neurodegeneration with variable ataxia and seizures
A neurodegenerative disease characterized by variable ataxia and seizures, has material basis in homozygous mutation in the ADPRHL2 gene on chromosome 1p34, and has symptom seizures, muscle weakness, giat ataxia, impaired speech, hearing loss, and cerebellar atrophy.
Identifier: DOID:0070352
Synonyms: ADPRHL2-RELATED DISORDER; ADPRS-RELATED CONDITION; CONDSIAS; NEURODEGENERATION, CHILDHOOD-ONSET, STRESS-INDUCED, WITH VARIABLE ATAXIA AND SEIZURES
Parent terms: is a autosomal recessive disease; is a neurodegenerative disease; is a epilepsy; is a Ataxia
